ZNF672 (zinc finger protein 672)
Homo sapiens, ChEA3 tissue library, osteoblast

Content: genes co-expressed with the factor in samples of this tissue

Co-expressed genes (300):
GK, ESRRA, AKT1, DHX16, MT1X, DDX54, RCE1, RPS6KA4, SPHK1, SLC52A2, SACK1G, LRWD1, FAM110A, KIFC3, NCLN, MT2A, PPP6R1, PHRF1, NELFB, RASSF1, IKBKG, SIRT6, LCMT2, RIC8A, MYD88,
RP11-424C20.2, RASA3, ZDHHC18, MMP3, STRN4, HPS6, PRXL2B, ATAD3A, NUP62, HDHD5, LYPLA2, DRAP1, LMF2, DOCK2, RP11-234B24.6, TUBB6, UCN2, SLC25A25, CLN6, SLC66A1, MEPCE, SLC25A22, TBC1D10B, TNFSF12-TNFSF13, ORAI1,
MT1M, NOC2L, GAS2L1, DHX37, MT1H, TGFA, UBL4A, SDCBP2, PFN1, RASA4DP, MT1G, REXO1, CLDN4, GAL, CTU2, TAGLN3, RPSAP54, CARMIL2, ID1, PROB1, PRKAR2B, TELO2, PPM1F, ZNF710, HGS,
ARF1, VPS37B, FRMD3, FOSL1, CBLN2, PANK4, PAQR4, CHMP1A, WDR4, DGKZ, BRPF1, GIPC1, NOG, MBLAC1, FURIN, PHLDA2, HMGA1P1, PPAN, EIF4A1P4, FPGS, REN, SST, GNB1L, MMP1, ZNF526,
GPKOW, IVL, GNB2, RP3-337H4.6, ACD, CSK, TUBBP1, RP11-159J3.1, KRT8P18, CDCA4, SPHKAP, CPXCR1, HMGB1P42, ABT1, TMEM252, CTD-2616J11.11, GATAD2A, ADRA1D, CSNK1G2, PIAS4, ADCK5, NAIF1, RP11-333A23.2, SNRPGP2, RP11-302M6.4,
NAGS, POTEJ, TOX2, WTAPP1, XKR8, ERF, ESS2, TRAT1, KTI12, CBR1, SIPA1L3, GNA11, LRRC38, NOC2LP1, PKMYT1, NEURL1, CLUH, MAP3K11, PSPC1P2, NOP56P1, EFHD2, PSMC1P2, NELFA, VAT1L, GRK2,
RAB35, CYREN, SNAPC2, PSG5, LCE2A, AC096579.13, ABHD17AP9, AVP, CASP3P1, CBX1P4, CTD-2533G20.1, MIMS3P, HNRNPA1P2, HNRNPCL4, LCE2B, NDUFB11P1, OR10G5P, PRR13P4, RP1-232L24.2, RP11-170N16.1, RP11-434D2.11, RP11-583F24.6, RP11-598O12.1, RP5-984P4.1, RPL12P48,
RPL21P47, RPL30P10, RPL35AP15, RPS26P56, SAPCD2P2, TMEM161BP1, TRBV11-3, ZNF92P2, LINC00265-3P, CTD-2501B8.5, ARHGEF1, CSNK1E, HSPA9P1, SLC35F3, TRMT61A, DYNLL1P6, RP11-262M14.2, MT1B, TWF2, RP1-203P18.1, RELT, GOT2P2, TMEM121, TUSC1, C2orf69P2,
CHCHD3P2, HSPD1P15, KB-1090H4.2, MBD3, SLX1B, SH3GL1, RNF31, RABEP2, RP11-451F20.1, ARHGDIA, NGF, CYCSP39, OR1L3, RP11-805F19.4, PEMT, HS3ST3A1, CAMK1G, HGH1, PPP4C, FXYD5, EXOSC3P1, FXR2, KYNUP1, COL13A1, DLL4,
VPS33B, FAM167A, HMGB1P20, ATG4D, EIF4EP3, TREX1, TOMM40, DHX38, GMPPB, HPDL, ALKBH4, CFAP95, MEMO1P3, RP11-18B16.1, PPP2R1A, MRPS36P1, AARS2, SINHCAFP3, AGFG2, RPS26P43, RBM14, MYBBP1A, IER2, RPL12P26, RPSAP53,
MT1E, CCAR2, CACTIN, TRAF2, CGA, RNF126, GATA2, NPM1P22, TUBAP2, TFPI2, ZBTB17, TUBBP2, RBM10, ACTBP9, CANT1, CCDC61, PSD4, MYO19, RPSAP63, UHRF1, ZMYND19, GPRIN1, HIC2, ZNF598, AL021546.6,
EIF4H, PSG8, SLC66A2, IL4R, FANCE, ABHD16B, EIF3B, C1orf159, RPUSD1, RRP9, TBX2, C6orf47, CD2BP2, EIF5A, MTCO1P2, PRRX2, CSRNP1, GAPDHP31, RP11-339A7.1, PPP5C, SH3BP5L, RP11-343C2.11, TLNRD1, LA16C-3G11.7, VARS1
